Transcription factor: ZNF709 (zinc finger protein 709)
Species: Homo sapiens
Database: ChEA3 tissue library, lung
Content: genes co-expressed with the factor in samples of this tissue

Co-expressed genes (300):
RP3-466I7.1, RPL23AP90, RP11-815I22.1, SSU72P1, AC144838.2, AHCYP5, NUTF2P8, RP1-161C16.1, RPS3AP4, ZNF776, AP003385.2, PRPF38AP2, AC010894.4, AC068724.1, RP11-640N20.1, CTD-2158P22.4, RP11-101K23.1, AC007395.4, TBC1D3JP, CTBP2P6, ST13P21, RP11-263C16.2, SCB-64M4.1, RPL17P25, RPL5P6,
HLA-T, RP11-419N10.5, TIMM9P2, RP11-170N16.1, CTBP2P4, PABPC1P10, RP1-249H1.3, RPL12P27, AC009022.1, HNRNPCP7, KCNIP4, ARHGAP28, DDX50P2, SUMO2P3, CH507-236L23.2, CH507-338C24.2, UNC13C, TOX4P1, INIP, ZNF549, SEPTIN7P8, RP11-1217F2.22, KIAA1143, RP11-16E18.1, HMGB1P19,
PRMT9, ZNF441, CEP97, ZNF807P, USP33, RPL5P25, CCT7P1, ZNF429, ZNF671, ZFP1, UBA52P5, PIK3C3, REV3L, CTD-2140B24.4, NPM1P17, LSP1P3, RP11-232L2.1, ZNF124, RPS5P2, ZNF197, ANKRD30BP2, BMPR1A, RP11-9J18.1, ZKSCAN3, CTD-2192J16.20,
FAM135B, TRBV25-1, ZNF426, PARP4P2, CSRNP3, ZNF562, ZNF418, BBS12, ZNF30, FER, RPL21P67, PPIP5K2, ZNF773, RPL21P13, MCPH1, TPO, THUMPD1, SHPRH, RP11-24M17.3, CTC-308K20.4, ZKSCAN8, AC079807.3, ZNF555, ZNF493, HEMK2,
DMBT1L1, TBCK, SLC18A1, ZNF627, PES1P1, ABAT, ZNF224, MTRFR, WARS1P1, RP11-203I2.2, ALG11, ZNF274, OR4A14P, PARP4P3, SLC1A2, EFCAB3, RP11-646I19.1, CCDC169, NAPG, ZNF519, ZNF667, DBT, ZSCAN30, ZNF37BP, ZNF677,
ASB3, DCHS2, SLC25A3P2, DDHD1, TBC1D32, RNFT1P3, DPY19L2P2, CDC27P1, FOXD4L5, LRRTM4, APPBP2, ZNF585A, ZNF525, GLIPR1L2, ZNF445, PABPC4L, ZNF471, ACSM2A, ZNF43, UTS2B, RP11-432M8.5, ANKLE1, EPPIN, WNK3, PARP15,
ZNF571, ESCO1, ZNF266, AC002056.3, FAM47E, CA5B, RDH16, ZKSCAN7, GADL1, ZNF736, GSG1, AC008072.1, RBBP4P4, AGO3, TFDP2, RP11-106J23.1, ASPA, RP1-76C18.1, STK33, UNC80, ZNF559, ZNF708, S100PBP, DYNAP, RSL24D1P9,
TET1, UGT8, FERRY3, TCAF2, MED9, TUBB3P1, CEACAM1, SIAH3, FNTA, C4BPB, PGBD2, LINC02898, CHP2, CLN5, AP002962.1, CFAP69, MED17, SNRPCP3, OR11A1, ZNF480, CECR7, ZFP37, ZNF845, PDE12, EYS,
LDHAL6CP, ZNF506, CRYBB2P1, AL023806.1, AC069282.6, BTBD8, ZNF681, ZNF844, GRAMD4P7, RP11-10O17.1, CYB5R4, SHC4, USP6, ZNF568, PUS7L, KCNB1, RBBP4P5, DUX4L19, NNT, DNTTIP2, ZNF621, FAM111B, RP11-129B9.2, RP11-342M1.7, MGAT4C,
ROBO2, PACRGL, KRT17P3, LRTM3, TTC24, EFCAB6, H3P12, CCDC30, ZNF28, ZC3H11D, HTN1, SLC60A2, RP11-402K9.1, MYLK3, ACOT11, ZNF705G, KLHL7, GYG2P1, ODF2L, RP11-526A4.1, BTF3P10, CTD-2561J22.1, CYB5R5, CYP46A1, APOL4,
ZNF83, RGMA, TTC34, RASL10A, ZNF780A, SCART1, COL28A1, HTRA4, SRD5A1, ACTL10, MTAP, ZNF529, NEGR1, TOGARAM2, RP11-153M7.3, ZNF788P, MROH7, CCDC150, ADAMTSL3, RP11-58A11.2, CTD-2554C21.2, L2HGDH, ABCA11P, USP46, ERVW-1,
RP11-74M13.4, PEAK1, TMOD2, PCDHA4, MTARC1, GSTM2, FAM120C, CCDC122, ZBTB37, CCDC125, CCDC90B, RSPRY1, CAPS2, POTEG, SULT1C5P, TBC1D29P, ZNF714, SPTLC3, DMD, ADGRL3, CT476828.21, CT476828.5, SPEF2, REXO1L1P, ZNF793
